Organism: Homo sapiens
Source: Harmonizome dataset DISEASES Text-mining Gene-Disease Association Evidence Scores
Set type: disease
Association: gene-disease associations from automated text-mining of biomedical literature
Measurement: association by text-mining

Genes (12):
YJU2B, WDHD1, WARS1, TMEM11, CS, TLR4, TLR2, GSTA3, GSTA2, GSTA4, GSTA1, CXCL8

Gene set: trench fever
A primary bacterial infectious disease that results_in systemic infection, has_material_basis_in Bartonella quintana, which is transmitted_by body lice (Pediculus humanus corporis). The infection has_symptom relapsing fever, has_symptom headache, has_symptom shin pain, and has_symptom soreness of the muscles of the legs and back. (Human Disease Ontology, DOID_11101)
